Set: IRIS HETEROCHROMICITY
Species: Homo sapiens
Database: Enrichr library GWAS Catalog 2025
Set type: genes mapped to variants associated with a trait
Resource: https://www.ebi.ac.uk/gwas

Genes (12):
- BBS5 (Bardet-Biedl syndrome 5)
- CR1L (complement C3b/C4b receptor 1 like)
- CTIF (cap binding complex dependent translation initiation factor)
- DMBT1 (deleted in malignant brain tumors 1)
- ENPEP (glutamyl aminopeptidase)
- GMDS (GDP-mannose 4,6-dehydratase)
- HAVCR2 (hepatitis A virus cellular receptor 2)
- HERC2 (HECT and RLD domain containing E3 ubiquitin protein ligase 2)
- IQCJ-SCHIP1 (IQCJ-SCHIP1 readthrough)
- MYCBP2 (MYC binding protein 2)
- PTPRM (protein tyrosine phosphatase receptor type M)
- SKOR2 (SKI family transcriptional corepressor 2)
